Organism: Homo sapiens
Source: CellMarker 2.0
Tissue: Liver
Condition: normal

Marker genes (207):
- AADAC: single-cell sequencing (PMID 28614297)
- ABHD14B: single-cell sequencing (PMID 28614297)
- ABLIM3 (actin binding LIM protein family member 3): single-cell sequencing (PMID 28614297)
- ACSL1 (acyl-CoA synthetase long chain family member 1): single-cell sequencing (PMID 28614297)
- AHSP: single-cell sequencing (PMID 28614297)
- AIMP2: single-cell sequencing (PMID 28614297)
- AK2: single-cell sequencing (PMID 28614297)
- AKR1C1: single-cell sequencing (PMID 28614297)
- AKR1C2: single-cell sequencing (PMID 28614297)
- ALAS2: single-cell sequencing (PMID 28614297)
- ALB: single-cell sequencing (PMID 28614297)
- ALG8: single-cell sequencing (PMID 28614297)
- AMBP: single-cell sequencing (PMID 28614297)
- APOH: single-cell sequencing (PMID 28614297)
- APOL1: single-cell sequencing (PMID 28614297)
- ASNSD1: single-cell sequencing (PMID 28614297)
- ATP5MC1 (ATP synthase membrane subunit c locus 1): reported as ATP5G1; single-cell sequencing (PMID 28614297)
- AZGP1: single-cell sequencing (PMID 28614297)
- BHMT2: single-cell sequencing (PMID 28614297)
- BID (BH3 interacting domain death agonist): single-cell sequencing (PMID 28614297)
- C19orf33: single-cell sequencing (PMID 28614297)
- C1R: single-cell sequencing (PMID 28614297)
- C1S: single-cell sequencing (PMID 28614297)
- CARHSP1: single-cell sequencing (PMID 28614297)
- CASP7: single-cell sequencing (PMID 28614297)
- CCDC198: reported as C14orf105; single-cell sequencing (PMID 28614297)
- CCL20: single-cell sequencing (PMID 28614297)
- CD47: single-cell sequencing (PMID 28614297)
- CD58: single-cell sequencing (PMID 28614297)
- CDC37L1: single-cell sequencing (PMID 28614297)
- CFH: single-cell sequencing (PMID 28614297)
- CFHR1: single-cell sequencing (PMID 28614297)
- CHCHD2: single-cell sequencing (PMID 28614297)
- CKLF: single-cell sequencing (PMID 28614297)
- CLDN1: single-cell sequencing (PMID 28614297)
- CPB2: single-cell sequencing (PMID 28614297)
- CPM: single-cell sequencing (PMID 28614297)
- CPNE8: single-cell sequencing (PMID 28614297)
- CSRP1: single-cell sequencing (PMID 28614297)
- CYP2J2: single-cell sequencing (PMID 28614297)
- CYP3A7: single-cell sequencing (PMID 28614297)
- CYP4V2 (cytochrome P450 family 4 subfamily V member 2): single-cell sequencing (PMID 28614297)
- DDX21: single-cell sequencing (PMID 28614297)
- DIAPH2: single-cell sequencing (PMID 28614297)
- DNAJC12: single-cell sequencing (PMID 28614297)
- DPM3: single-cell sequencing (PMID 28614297)
- DUSP23: single-cell sequencing (PMID 28614297)
- ECT2: single-cell sequencing (PMID 28614297)
- EFHD2: single-cell sequencing (PMID 28614297)
- EIF1AY: single-cell sequencing (PMID 28614297)
- ELOVL5: single-cell sequencing (PMID 28614297)
- EMP2: single-cell sequencing (PMID 28614297)
- EMP3: single-cell sequencing (PMID 28614297)
- ENPP1: single-cell sequencing (PMID 28614297)
- ERICH5: single-cell sequencing (PMID 28614297)
- ESF1: single-cell sequencing (PMID 28614297)
- EVA1A: single-cell sequencing (PMID 28614297)
- F5: single-cell sequencing (PMID 28614297)
- FAM216A: single-cell sequencing (PMID 28614297)
- FARSB: single-cell sequencing (PMID 28614297)
- FILIP1L: single-cell sequencing (PMID 28614297)
- FKBP4: single-cell sequencing (PMID 28614297)
- FKBP5: single-cell sequencing (PMID 28614297)
- FSTL3: single-cell sequencing (PMID 28614297)
- FTH1: single-cell sequencing (PMID 28614297)
- FXYD1: single-cell sequencing (PMID 28614297)
- FXYD2: single-cell sequencing (PMID 28614297)
- GAL: single-cell sequencing (PMID 28614297)
- GBP1: single-cell sequencing (PMID 28614297)
- GC: single-cell sequencing (PMID 28614297)
- GLIPR1: single-cell sequencing (PMID 28614297)
- GLRX2 (glutaredoxin 2): single-cell sequencing (PMID 28614297)
- GMNN: single-cell sequencing (PMID 28614297)
- GNAI1: single-cell sequencing (PMID 28614297)
- GPX7: single-cell sequencing (PMID 28614297)
- GTF3A: single-cell sequencing (PMID 28614297)
- H2AC19: reported as HIST2H2AA4; single-cell sequencing (PMID 28614297)
- H2AJ: reported as H2AFJ; single-cell sequencing (PMID 28614297)
- H2BC12: reported as HIST1H2BK; single-cell sequencing (PMID 28614297)
- HP: single-cell sequencing (PMID 28614297)
- HPD: single-cell sequencing (PMID 28614297)
- HPRT1: single-cell sequencing (PMID 28614297)
- HS3ST3B1: single-cell sequencing (PMID 28614297)
- HSPB1: single-cell sequencing (PMID 28614297)
- HYPK: single-cell sequencing (PMID 28614297)
- IDI1: single-cell sequencing (PMID 28614297)
- IFI30: single-cell sequencing (PMID 28614297)
- IFI6: single-cell sequencing (PMID 28614297)
- IFITM3: single-cell sequencing (PMID 28614297)
- IFNAR2: single-cell sequencing (PMID 28614297)
- IGFBP4: single-cell sequencing (PMID 28614297)
- IL1R1: single-cell sequencing (PMID 28614297)
- INO80C: single-cell sequencing (PMID 28614297)
- INTS13: reported as ASUN; single-cell sequencing (PMID 28614297)
- IP6K3: single-cell sequencing (PMID 28614297)
- IRAK2: single-cell sequencing (PMID 28614297)
- ITIH2: single-cell sequencing (PMID 28614297)
- KHDRBS3: single-cell sequencing (PMID 28614297)
- KLHL2: single-cell sequencing (PMID 28614297)
- KYNU: single-cell sequencing (PMID 28614297)
- LBP: single-cell sequencing (PMID 28614297)
- LECT2: single-cell sequencing (PMID 28614297)
- LMCD1: single-cell sequencing (PMID 28614297)
- LRRC61 (leucine rich repeat containing 61): single-cell sequencing (PMID 28614297)
- LTV1: single-cell sequencing (PMID 28614297)
- LYRM4: single-cell sequencing (PMID 28614297)
- MASP2: single-cell sequencing (PMID 28614297)
- MBNL1: single-cell sequencing (PMID 28614297)
- MCL1: single-cell sequencing (PMID 28614297)
- MET: single-cell sequencing (PMID 28614297)
- METTL5: single-cell sequencing (PMID 28614297)
- MGLL: single-cell sequencing (PMID 28614297)
- MRPL33: single-cell sequencing (PMID 28614297)
- MRPS28: single-cell sequencing (PMID 28614297)
- MT1A: single-cell sequencing (PMID 28614297)
- MT1E: single-cell sequencing (PMID 28614297)
- MT1F: single-cell sequencing (PMID 28614297)
- MT1G: single-cell sequencing (PMID 28614297)
- MT1H: single-cell sequencing (PMID 28614297)
- MT1HL1: single-cell sequencing (PMID 28614297)
- MT1M (metallothionein 1M): single-cell sequencing (PMID 28614297)
- MT1X: single-cell sequencing (PMID 28614297)
- MT2A: single-cell sequencing (PMID 28614297)
- MYC (MYC proto-oncogene, bHLH transcription factor): single-cell sequencing (PMID 28614297)
- NDUFAF2: single-cell sequencing (PMID 28614297)
- NDUFAF4: single-cell sequencing (PMID 28614297)
- NFIC (nuclear factor I C): single-cell sequencing (PMID 28614297)
- NIP7: single-cell sequencing (PMID 28614297)
- NME1: single-cell sequencing (PMID 28614297)
- NMI: single-cell sequencing (PMID 28614297)
- NOP16: single-cell sequencing (PMID 28614297)
- NR1H4: single-cell sequencing (PMID 28614297)
- OPN3: single-cell sequencing (PMID 28614297)
- ORM1: single-cell sequencing (PMID 28614297)
- ORM2: single-cell sequencing (PMID 28614297)
- OSMR: single-cell sequencing (PMID 28614297)
- P2RY6: single-cell sequencing (PMID 28614297)
- PALMD: single-cell sequencing (PMID 28614297)
- PCF11: single-cell sequencing (PMID 28614297)
- PCOLCE2: single-cell sequencing (PMID 28614297)
- PDLIM7: single-cell sequencing (PMID 28614297)
- PID1: single-cell sequencing (PMID 28614297)
- PLEK2: single-cell sequencing (PMID 28614297)
- PLP2: single-cell sequencing (PMID 28614297)
- POLE3: single-cell sequencing (PMID 28614297)
- POLE4: single-cell sequencing (PMID 28614297)
- POLR3K: single-cell sequencing (PMID 28614297)
- PON3 (paraoxonase 3): single-cell sequencing (PMID 28614297)
- PPIA: single-cell sequencing (PMID 28614297)
- PPIF: single-cell sequencing (PMID 28614297)
- PRG4: single-cell sequencing (PMID 28614297)
- PSME2: single-cell sequencing (PMID 28614297)
- PTRH1: single-cell sequencing (PMID 28614297)
- RAB27A (RAB27A, member RAS oncogene family): single-cell sequencing (PMID 28614297)
- RAB31: single-cell sequencing (PMID 28614297)
- RAB32: single-cell sequencing (PMID 28614297)
- RARRES2 (retinoic acid receptor responder 2): single-cell sequencing (PMID 28614297)
- RBP1: single-cell sequencing (PMID 28614297)
- RCL1: single-cell sequencing (PMID 28614297)
- RHOB: single-cell sequencing (PMID 28614297)
- RHOQ: single-cell sequencing (PMID 28614297)
- RRAD: single-cell sequencing (PMID 28614297)
- RRP15: single-cell sequencing (PMID 28614297)
- RSU1: single-cell sequencing (PMID 28614297)
- S100A6: single-cell sequencing (PMID 28614297)
- SAA1: single-cell sequencing (PMID 28614297)
- SAA2 (serum amyloid A2): single-cell sequencing (PMID 28614297)
- SAA4: single-cell sequencing (PMID 28614297)
- SCN9A: single-cell sequencing (PMID 28614297)
- SDHAF3 (succinate dehydrogenase complex assembly factor 3): reported as ACN9; single-cell sequencing (PMID 28614297)
- SDSL: single-cell sequencing (PMID 28614297)
- SEC14L2: single-cell sequencing (PMID 28614297)
- SERPINA3: single-cell sequencing (PMID 28614297)
- SERPINA4: single-cell sequencing (PMID 28614297)
- SERPINB8: single-cell sequencing (PMID 28614297)
- SERPINC1: single-cell sequencing (PMID 28614297)
- SERPINE1: single-cell sequencing (PMID 28614297)
- SERPINF1: single-cell sequencing (PMID 28614297)
- SF3B5: single-cell sequencing (PMID 28614297)
- SFN: single-cell sequencing (PMID 28614297)
- SIRPA: single-cell sequencing (PMID 28614297)
- SLC16A7: single-cell sequencing (PMID 28614297)
- SLC38A2: single-cell sequencing (PMID 28614297)
- SNORC: reported as C2orf82; single-cell sequencing (PMID 28614297)
- SNRPA: single-cell sequencing (PMID 28614297)
- SOD2: single-cell sequencing (PMID 28614297)
- SP110: single-cell sequencing (PMID 28614297)
- SPP2 (secreted phosphoprotein 2): single-cell sequencing (PMID 28614297)
- SPRYD7: single-cell sequencing (PMID 28614297)
- SQOR: reported as SQRDL; single-cell sequencing (PMID 28614297)
- STEAP3: single-cell sequencing (PMID 28614297)
- SVIP: single-cell sequencing (PMID 28614297)
- TGFBI: single-cell sequencing (PMID 28614297)
- TGM2: single-cell sequencing (PMID 28614297)
- TIMP1 (TIMP metallopeptidase inhibitor 1): single-cell sequencing (PMID 28614297)
- TMEM109: single-cell sequencing (PMID 28614297)
- TMEM176A: single-cell sequencing (PMID 28614297)
- TMEM176B: single-cell sequencing (PMID 28614297)
- TNFSF14: single-cell sequencing (PMID 28614297)
- TUBA1B: single-cell sequencing (PMID 28614297)
- TUBA4A: single-cell sequencing (PMID 28614297)
- TYW3: single-cell sequencing (PMID 28614297)
- UGP2: single-cell sequencing (PMID 28614297)
- UGT2B4: single-cell sequencing (PMID 28614297)
- UGT2B7: single-cell sequencing (PMID 28614297)
- VAMP5: single-cell sequencing (PMID 28614297)
- VIM: single-cell sequencing (PMID 28614297)

Cell type: Liver bud hepatic cell, Liver
Cell Ontology: CL:0002321
Papers: Multilineage communication regulates human liver bud development from pluripotency. Nature 2017 (PMID 28614297)
